GO term: neural crest cell migration involved in heart formation
Species: Mus musculus
Database: Gene Ontology annotations
Description: The characteristic movement of a cell from the dorsal ridge of the neural tube towards the heart and that contributes to heart formation.
Identifier: GO:0003147
Parent terms: is a neural crest cell migration; is a cell migration involved in heart formation; part of cardiac neural crest cell development involved in heart development
Aspect: biological process
Evidence codes: IMP mutant phenotype

Genes annotated directly (1):
- Folr1 (folate receptor alpha): involved in, IMP (occurs in embryo stage) PMID:17286298
